Organism: Homo sapiens
Source: Enrichr library TISSUES Curated 2025 (part 4 of 4)
Set type: genes or proteins expressed in a tissue or cell type
Resource: https://tissues.jensenlab.org/Search

Genes, continued:
SH3BP1, SH3BP2, SH3BP4, SH3BP5, SH3BP5L, SH3D19, SH3GL1, SH3KBP1, SH3PXD2A, SH3RF1, SH3RF2, SH3YL1, SHANK3, SHARPIN, SHB, SHBG, SHC1, SHC4, SHCBP1, SHCBP1L, SHFL, SHISA2, SHISA3, SHISA4, SHISAL2A,
SHKBP1, SHLD1, SHMT1, SHMT2, SHOC1, SHOC2, SHPK, SHROOM1, SHROOM2, SHROOM3, SHTN1, SIAE, SIAH1, SIGIRR, SIGLEC1, SIGLEC10, SIGLEC15, SIGLEC7, SIGLECL1, SIGMAR1, SIK2, SIK3, SIKE1, SIL1, SIMC1,
SIN3A, SIPA1, SIPA1L1, SIPA1L2, SIPA1L3, SIRAL2, SIRPA, SIRPD, SIRPG, SIRT1, SIRT2, SIRT3, SIRT4, SIRT5, SIRT6, SIRT7, SIVA1, SKA1, SKA3, SKAP1, SKAP2, SKIC2, SKIC3, SKIC8, SKIDA1,
SKP1, SLA2, SLAIN1, SLAIN2, SLAMF1, SLAMF6, SLAMF7, SLAMF8, SLC10A1, SLC10A5, SLC10A6, SLC10A7, SLC11A2, SLC12A4, SLC12A6, SLC12A7, SLC13A5, SLC14A2, SLC15A3, SLC16A1, SLC16A10, SLC16A11, SLC16A5, SLC16A7, SLC16A9,
SLC17A1, SLC17A2, SLC17A8, SLC19A1, SLC19A2, SLC19A3, SLC1A2, SLC1A5, SLC1A6, SLC20A2, SLC22A1, SLC22A11, SLC22A14, SLC22A16, SLC22A23, SLC22A7, SLC22A9, SLC24A4, SLC24A5, SLC25A1, SLC25A10, SLC25A11, SLC25A13, SLC25A15, SLC25A16,
SLC25A17, SLC25A18, SLC25A19, SLC25A2, SLC25A20, SLC25A21, SLC25A22, SLC25A24, SLC25A26, SLC25A27, SLC25A28, SLC25A3, SLC25A30, SLC25A31, SLC25A32, SLC25A33, SLC25A35, SLC25A36, SLC25A37, SLC25A39, SLC25A4, SLC25A40, SLC25A45, SLC25A46, SLC25A47,
SLC25A5, SLC25A6, SLC26A1, SLC26A2, SLC26A4, SLC26A9, SLC27A2, SLC27A3, SLC27A5, SLC27A6, SLC28A1, SLC29A1, SLC29A2, SLC2A1, SLC2A10, SLC2A13, SLC2A14, SLC2A2, SLC2A4RG, SLC2A5, SLC2A8, SLC2A9, SLC30A2, SLC30A3, SLC30A4,
SLC30A8, SLC30A9, SLC31A1, SLC33A2, SLC35A1, SLC35A2, SLC35A4, SLC35A5, SLC35B2, SLC35B3, SLC35B4, SLC35C1, SLC35D1, SLC35D4, SLC35E1, SLC35E2B, SLC35E3, SLC35F2, SLC35G3, SLC36A1, SLC36A2, SLC36A3, SLC37A2, SLC37A4, SLC38A1,
SLC38A10, SLC38A12, SLC38A3, SLC38A4, SLC38A9, SLC39A1, SLC39A10, SLC39A13, SLC39A14, SLC39A2, SLC39A4, SLC39A5, SLC39A7, SLC3A2, SLC40A1, SLC41A1, SLC41A2, SLC41A3, SLC43A1, SLC44A1, SLC44A2, SLC44A4, SLC44A5, SLC45A3, SLC45A4,
SLC46A1, SLC46A2, SLC46A3, SLC48A1, SLC4A1, SLC4A10, SLC4A1AP, SLC4A2, SLC4A3, SLC4A4, SLC4A7, SLC4A9, SLC50A1, SLC51A, SLC51B, SLC52A3, SLC5A5, SLC5A7, SLC5A9, SLC60A2, SLC61A1, SLC66A2, SLC66A3, SLC67A2, SLC6A13,
SLC6A14, SLC6A16, SLC6A2, SLC6A20, SLC6A4, SLC6A6, SLC6A8, SLC71A2, SLC7A1, SLC7A2, SLC7A5, SLC7A6OS, SLC7A7, SLC8A2, SLC9A1, SLC9A7, SLC9A9, SLC9B1, SLC9B2, SLC9C1, SLC9C2, SLCO1A2, SLCO1B1, SLCO1B3, SLCO2A1,
SLCO2B1, SLCO3A1, SLCO4A1, SLCO6A1, SLF1, SLF2, SLFNL1, SLIRP, SLIT3, SLK, SLMAP, SLPI, SLTM, SLU7, SLX4, SMAD2, SMAD3, SMAD4, SMAP1, SMAP2, SMARCA1, SMARCA2, SMARCA4, SMARCA5, SMARCAD1,
SMARCAL1, SMARCC1, SMARCC2, SMARCD2, SMARCE1, SMC1A, SMC1B, SMC3, SMC4, SMC5, SMC6, SMCHD1, SMCO3, SMCP, SMG1, SMG5, SMG6, SMG7, SMG8, SMG9, SMIM1, SMIM12, SMIM14, SMIM20, SMIM22,
SMIM3, SMIM44, SMIM8, SMN1, SMN2, SMNDC1, SMOC2, SMPD1, SMPD3, SMPD4, SMPDL3A, SMUG1, SMURF1, SMYD2, SMYD3, SMYD5, SNAI1, SNAP23, SNAP29, SNAP47, SNAP91, SNCAIP, SND1, SNF8, SNIP1,
SNN, SNRK, SNRNP200, SNRNP27, SNRNP35, SNRNP48, SNRNP70, SNRPA, SNRPA1, SNRPC, SNRPE, SNRPF, SNRPG, SNTA1, SNTB1, SNTB2, SNU13, SNW1, SNX1, SNX10, SNX11, SNX14, SNX15, SNX16, SNX17,
SNX18, SNX2, SNX20, SNX27, SNX29, SNX3, SNX30, SNX31, SNX5, SNX6, SNX9, SOAT1, SOAT2, SOCS5, SOD1, SOD2, SOD3, SOFU1, SOHLH1, SON, SORBS1, SORBS2, SORBS3, SORD, SORL1,
SORT1, SOS1, SOSTDC1, SOX12, SOX13, SOX18, SOX30, SOX4, SOX5, SOX6, SOX7, SOX9, SP100, SP3, SP8, SPA17, SPACA1, SPACA3, SPACA4, SPACA5, SPACA5B, SPACA6, SPACA7, SPACA9, SPAG1,
SPAG11A, SPAG16, SPAG17, SPAG5, SPAG6, SPAG8, SPAG9, SPAM1, SPANXA1, SPANXA2, SPANXB1, SPANXD, SPAST, SPATA1, SPATA16, SPATA17, SPATA18, SPATA19, SPATA2, SPATA20, SPATA21, SPATA22, SPATA2L, SPATA31A3, SPATA31A7,
SPATA31D1, SPATA31D3, SPATA31D4, SPATA31E1, SPATA31F1, SPATA32, SPATA33, SPATA4, SPATA46, SPATA6, SPATA7, SPATA9, SPATC1, SPATC1L, SPATS2, SPATS2L, SPC24, SPC25, SPCS2, SPCS3, SPDEF, SPDYE1, SPDYE2, SPDYE3, SPECC1,
SPECC1L, SPEF1, SPEF2, SPEM2, SPG11, SPG21, SPHK1, SPHK2, SPI1, SPIB, SPIC, SPIDR, SPIN2B, SPINK1, SPINK2, SPINK8, SPINT2, SPIRE1, SPMAP2, SPMIP10, SPMIP8, SPMIP9, SPNS1, SPO11, SPOCD1,
SPOCK1, SPON1, SPOUT1, SPPL2A, SPPL2B, SPPL2C, SPPL3, SPRED2, SPRED3, SPRTN, SPRYD4, SPSB3, SPTA1, SPTAN1, SPTB, SPTBN1, SPTBN2, SPTLC2, SPTSSB, SPTY2D1, SPZ1, SQLE, SQOR, SQSTM1, SRARP,
SRC, SRCAP, SRCIN1, SRD5A1, SRD5A3, SREBF1, SREK1, SRF, SRFBP1, SRGAP2, SRI, SRL, SRP14, SRP19, SRP54, SRP68, SRP72, SRP9, SRPK1, SRPK2, SRPK3, SRPRA, SRPRB, SRPX, SRRM1,
SRRM2, SRRT, SRSF1, SRSF10, SRSF11, SRSF12, SRSF2, SRSF4, SRSF5, SRSF6, SRSF7, SRSF8, SRSF9, SRXN1, SS18L1, SSB, SSBP1, SSBP2, SSBP3, SSH1, SSH2, SSH3, SSMEM1, SSNA1, SSPN,
SSR1, SSR2, SSR3, SSR4, SSRP1, SST, SSUH2, SSX2, SSX2B, SSX2IP, SSX3, ST13, ST14, ST20-MTHFS, ST3GAL2, ST3GAL6, ST6GAL1, ST6GAL2, ST6GALNAC2, ST6GALNAC6, ST7L, ST8SIA6, STAB1, STAB2, STAG2,
STAG3, STAM, STAM2, STAMBP, STAMBPL1, STAP2, STARD10, STARD3NL, STARD4, STARD5, STARD9, STAT1, STAT2, STAT3, STAT4, STATH, STAU2, STBD1, STEAP2, STEAP3, STEAP4, STIM1, STIM2, STING1, STIP1,
STK10, STK11, STK11IP, STK16, STK17A, STK17B, STK25, STK26, STK31, STK33, STK36, STK39, STK4, STK40, STKLD1, STMN1, STMN2, STMN3, STN1, STOM, STOML1, STOML2, STON1-GTF2A1L, STOX1, STPG1,
STPG3, STPG4, STRA6, STRADA, STRBP, STRIP1, STRN, STRN3, STRN4, STS, STT3A, STT3B, STUB1, STX10, STX17, STX18, STX2, STX4, STX5, STX7, STX8, STXBP3, STXBP5, SUB1, SUCLA2,
SUCLG1, SUCLG2, SUCO, SUDS3, SUFU, SUGP1, SUGP2, SUGT1, SULF1, SULF2, SULT1A1, SULT1A2, SULT1A3, SULT1A4, SULT1B1, SULT1E1, SULT2A1, SULT4A1, SUMF1, SUMF2, SUMO1, SUMO2, SUN1, SUN2, SUN3,
SUN5, SUOX, SUPT16H, SUPT20H, SUPT3H, SUPT4H1, SUPT5H, SUPT6H, SUPT7L, SUPV3L1, SURF2, SURF4, SUSD2, SUSD3, SUSD4, SUV39H2, SV2A, SV2B, SVEP1, SVIL, SVIP, SVOPL, SWT1, SYAP1, SYBU,
SYCE1, SYCE2, SYCE3, SYCP1, SYCP2, SYCP2L, SYCP3, SYDE1, SYDE2, SYMPK, SYNCRIP, SYNE1, SYNE2, SYNE3, SYNE4, SYNGAP1, SYNJ1, SYNJ2, SYNJ2BP, SYNM, SYNPO, SYNPO2, SYNRG, SYPL1, SYPL2,
SYS1, SYT12, SYT16, SYT8, SYTL1, SYTL2, SYTL4, SYVN1, SZT2, TAB1, TAB2, TAB3, TAC1, TACC1, TACC2, TACO1, TACR1, TACSTD2, TADA2A, TADA2B, TADA3, TAF1, TAF10, TAF11, TAF12,
TAF15, TAF1L, TAF3, TAF5, TAF6, TAF6L, TAF7, TAF7L, TAF8, TAF9, TAFA5, TAGAP, TAGLN, TAGLN2, TAGLN3, TALDO1, TAMALIN, TANK, TAOK1, TAOK2, TAOK3, TAPBP, TAPT1, TARBP2, TARDBP,
TARM1, TARS1, TARS2, TASOR, TASOR2, TASP1, TATDN1, TATDN3, TAX1BP1, TBATA, TBC1D1, TBC1D10A, TBC1D10B, TBC1D10C, TBC1D13, TBC1D14, TBC1D15, TBC1D16, TBC1D17, TBC1D22A, TBC1D22B, TBC1D23, TBC1D24, TBC1D25, TBC1D26,
TBC1D2B, TBC1D32, TBC1D3B, TBC1D3G, TBC1D3I, TBC1D4, TBC1D5, TBC1D7, TBC1D9B, TBCA, TBCD, TBCE, TBK1, TBKBP1, TBL1X, TBL1XR1, TBL2, TBPL1, TBX1, TBX10, TBX2, TBX21, TBX3, TBX6, TBXA2R,
TBXAS1, TC2N, TCAF1, TCAP, TCEA1, TCEA2, TCEA3, TCEAL4, TCEAL8, TCEAL9, TCF12, TCF21, TCF25, TCF7, TCF7L2, TCIRG1, TCOF1, TCP1, TCP10L, TCP11, TCP11L2, TCP11X2, TCTN1, TCTN3, TDO2,
TDP1, TDP2, TDRD1, TDRD10, TDRD12, TDRD3, TDRD5, TDRD6, TDRD7, TDRD9, TDRKH, TDRP, TEAD2, TEC, TECPR1, TECR, TEDC2, TEK, TEKT1, TEKT2, TEKT3, TEKT4, TEKT5, TEKTL1, TELO2,
TENT2, TENT4B, TENT5C, TENT5D, TERB1, TERB2, TERF1, TERF2, TERF2IP, TES, TESK2, TESMIN, TESPA1, TEX10, TEX101, TEX11, TEX12, TEX13A, TEX13B, TEX14, TEX15, TEX19, TEX2, TEX264, TEX28,
TEX35, TEX38, TEX44, TEX55, TF, TFAP2A, TFAP2C, TFCP2, TFDP2, TFE3, TFG, TFIP11, TFPI, TFPT, TFR2, TFRC, TG, TGFB1I1, TGFB3, TGFBI, TGFBR1, TGFBR2, TGIF1, TGIF2-RAB5IF, TGIF2LX,
TGIF2LY, TGM2, TGM4, TGOLN2, THADA, THAP10, THAP12, THAP6, THAP7, THAP8, THBS1, THBS2, THBS3, THEM6, THEMIS, THEMIS2, THNSL1, THOC2, THOC5, THOC6, THOC7, THOP1, THPO, THRA, THRAP3,
THRB, THSD4, THUMPD1, THUMPD2, THUMPD3, THY1, THYN1, TIAM2, TICAM1, TIGD4, TIGD5, TIGIT, TIMM10, TIMM13, TIMM17A, TIMM23, TIMM50, TIMM8A, TIMM8B, TIMMDC1, TIMP1, TIMP3, TINAGL1, TIPARP, TIPE2,
TIRAP, TJAP1, TJP1, TJP2, TJP3, TK2, TKFC, TKT, TKTL1, TKTL2, TLCD3B, TLCD5, TLE1, TLE3, TLE4, TLE5, TLK1, TLK2, TLL1, TLL2, TLN1, TLN2, TLR1, TLR2, TLR3,
TLR5, TLR7, TLR8, TM2D1, TM2D2, TM2D3, TM4SF19, TM4SF4, TM4SF5, TM7SF2, TM9SF1, TM9SF3, TMBIM1, TMBIM4, TMBIM6, TMC1, TMC2, TMC5, TMC8, TMCC1, TMCO5A, TMCO6, TMED1, TMED10, TMED2,
TMED4, TMED5, TMED6, TMED9, TMEM100, TMEM106A, TMEM106B, TMEM107, TMEM11, TMEM115, TMEM116, TMEM117, TMEM119, TMEM120A, TMEM126A, TMEM126B, TMEM127, TMEM131, TMEM132B, TMEM132C, TMEM132E, TMEM135, TMEM138, TMEM147, TMEM14B,
TMEM156, TMEM161B, TMEM163, TMEM165, TMEM167A, TMEM167B, TMEM168, TMEM17, TMEM176B, TMEM179B, TMEM18, TMEM182, TMEM184B, TMEM185A, TMEM192, TMEM198, TMEM200B, TMEM204, TMEM205, TMEM208, TMEM209, TMEM217, TMEM220, TMEM230, TMEM231,
TMEM234, TMEM237, TMEM239, TMEM245, TMEM248, TMEM25, TMEM254, TMEM255B, TMEM256, TMEM259, TMEM266, TMEM270, TMEM31, TMEM38A, TMEM39B, TMEM41A, TMEM42, TMEM43, TMEM50A, TMEM51, TMEM54, TMEM60, TMEM62, TMEM63A, TMEM63B,
TMEM63C, TMEM64, TMEM67, TMEM68, TMEM69, TMEM71, TMEM87A, TMEM87B, TMEM91, TMEM94, TMEM97, TMEM9B, TMF1, TMLHE, TMOD3, TMPO, TMPPE, TMPRSS12, TMPRSS2, TMPRSS4, TMPRSS9, TMSB10, TMSB4Y, TMT1A, TMT1B,
TMTC1, TMUB1, TMX1, TMX2, TMX3, TMX4, TNFAIP3, TNFAIP8L2-SCNM1, TNFRSF10A, TNFRSF10B, TNFRSF10C, TNFRSF10D, TNFRSF11A, TNFRSF14, TNFRSF17, TNFRSF18, TNFRSF6B, TNFRSF8, TNFSF11, TNFSF13, TNFSF13B, TNFSF14, TNFSF4, TNIK, TNIP1,
TNIP2, TNK1, TNKS, TNKS2, TNNC1, TNNC2, TNNT3, TNP1, TNPO1, TNPO3, TNRC18, TNRC6B, TNRC6C, TNS1, TNS2, TNS3, TNXB, TOB1, TOE1, TOGARAM2, TOLLIP, TOM1, TOM1L1, TOM1L2, TOMM20,
TOMM22, TOMM34, TOMM40, TOMM5, TOMM6, TOMM7, TOMM70, TOP1, TOP1MT, TOP2B, TOP3A, TOPAZ1, TOPBP1, TOPORS, TOR1AIP1, TOR1AIP2, TOR1B, TOR3A, TOX4, TP53BP1, TP53BP2, TP53I11, TP53INP1, TP53INP2, TP53RK,
TP53TG3F, TP53TG5, TP63, TP73, TPBG, TPCN1, TPCN2, TPD52, TPD52L1, TPD52L2, TPD52L3, TPGS1, TPGS2, TPI1, TPK1, TPM1, TPM2, TPM3, TPM4, TPMT, TPO, TPP2, TPPP, TPPP3, TPR,
TPRA1, TPRG1, TPRN, TPRX1, TPSAB1, TPT1, TPTE, TPTE2, TPX2, TRA2A, TRABD, TRADD, TRAF3, TRAF3IP2, TRAF5, TRAF6, TRAFD1, TRAIP, TRAK2, TRAM1, TRAP1, TRAPPC10, TRAPPC11, TRAPPC12, TRAPPC14,
TRAPPC2, TRAPPC3, TRAPPC6B, TRAPPC8, TRAT1, TRERF1, TREX1, TRHR, TRIAP1, TRIB1, TRIB3, TRIM10, TRIM11, TRIM14, TRIM16, TRIM17, TRIM2, TRIM21, TRIM22, TRIM24, TRIM25, TRIM27, TRIM28, TRIM33, TRIM35,
TRIM36, TRIM37, TRIM38, TRIM39, TRIM41, TRIM42, TRIM45, TRIM47, TRIM49, TRIM5, TRIM56, TRIM6-TRIM34, TRIM60, TRIM61, TRIM65, TRIM69, TRIML1, TRIML2, TRIOBP, TRIP10, TRIP12, TRIP6, TRIQK, TRMT10A, TRMT10C,
TRMT11, TRMT112, TRMT1L, TRMT2B, TRMT44, TRMT61A, TRPC4AP, TRPC6, TRPM4, TRPM7, TRPM8, TRPS1, TRPT1, TRPV1, TRPV2, TRRAP, TRUB1, TRUB2, TSACC, TSC1, TSC2, TSC22D1, TSC22D2, TSC22D3, TSC22D4,
TSEN15, TSFM, TSGA10, TSGA10IP, TSHR, TSHZ2, TSHZ3, TSLIG3A, TSLP, TSNAX, TSPAN1, TSPAN12, TSPAN13, TSPAN17, TSPAN3, TSPAN31, TSPAN4, TSPAN5, TSPAN6, TSPAN8, TSPAN9, TSPY10, TSPYL1, TSPYL2, TSPYL4,
TSPYL5, TSPYL6, TSR3, TSSC4, TSSK1B, TSSK2, TSSK3, TSSK4, TSTD1, TTBK1, TTBK2, TTC1, TTC12, TTC17, TTC21A, TTC21B, TTC23L, TTC28, TTC29, TTC3, TTC36, TTC38, TTC39A, TTC39C, TTC4,
TTC5, TTC7A, TTC7B, TTC8, TTF1, TTF2, TTI1, TTI2, TTK, TTLL1, TTLL10, TTLL13, TTLL2, TTLL3, TTLL4, TTLL6, TTLL7, TTLL9, TTPA, TTPAL, TTR, TTYH3, TUBA1C, TUBA3D, TUBA3E,
TUBA4A, TUBB, TUBB6, TUBD1, TUBE1, TUBG1, TUBG2, TUBGCP2, TUBGCP3, TUBGCP5, TUFM, TULP2, TUSC2, TUT1, TUT4, TUT7, TVP23B, TVP23C-CDRT4, TWF1, TWF2, TWSG1, TXLNA, TXLNG, TXN2, TXNDC12,
TXNDC15, TXNDC16, TXNDC2, TXNDC5, TXNDC9, TXNL1, TXNL4A, TXNRD1, TXNRD2, TYR, TYRO3, TYRP1, TYW1B, TYW2, TYW3, U2AF2, U2SURP, UAP1, UBA1, UBA2, UBA5, UBA52, UBA6, UBA7, UBAP1,
UBAP2, UBAP2L, UBASH3B, UBB, UBC, UBE2D2, UBE2D3, UBE2D4, UBE2E1, UBE2E2, UBE2E3, UBE2F, UBE2G1, UBE2I, UBE2J1, UBE2J2, UBE2L3, UBE2L6, UBE2O, UBE2Q2, UBE2R2, UBE2T, UBE2Z, UBE3A, UBE3B,
UBE3D, UBE4B, UBIAD1, UBL3, UBL4B, UBL5, UBL7, UBN1, UBN2, UBOX5, UBP1, UBQLN3, UBQLN4, UBQLNL, UBR1, UBR2, UBR3, UBR4, UBR5, UBR7, UBTD2, UBTF, UBXN1, UBXN10, UBXN11,
UBXN2A, UBXN2B, UBXN4, UBXN6, UBXN7, UBXN8, UCHL3, UCHL5, UCK1, UCMA, UEVLD, UFL1, UFSP1, UGCG, UGDH, UGGT1, UGGT2, UGP2, UGT1A1, UGT1A3, UGT1A4, UGT1A6, UGT1A8, UGT1A9, UGT2A3,
UGT2B10, UGT2B15, UGT2B17, UGT2B4, UGT2B7, UGT3A1, UGT8, UHMK1, UHRF1, UHRF2, UIMC1, ULBP1, ULBP3, ULK2, ULK3, ULK4, UMODL1, UMPS, UNC119, UNC119B, UNC13B, UNC13D, UNC45A, UNC50, UNC5B,
UNC80, UNC93A, UNK, UNKL, UPB1, UPF1, UPF2, UPK1B, UPP1, UQCR10, UQCRB, UQCRC1, UQCRC2, UQCRH, UQCRQ, URI1, UROC1, UROS, USB1, USF1, USF2, USF3, USO1, USP1, USP11,
USP12, USP13, USP14, USP15, USP18, USP19, USP2, USP20, USP21, USP24, USP25, USP26, USP28, USP32, USP33, USP34, USP36, USP37, USP38, USP39, USP40, USP42, USP43, USP44, USP46,
USP47, USP48, USP5, USP51, USP6NL, USP7, USP8, USP9X, USP9Y, USPL1, UTP14A, UTP15, UTP18, UTP6, UTRN, UVRAG, UVSSA, UXT, VAC14, VAMP2, VAMP3, VAMP4, VAMP7, VANGL1, VAPA,
VAPB, VARS1, VARS2, VASH2, VASN, VASP, VAT1, VAV2, VBP1, VCAN, VCL, VCP, VCPIP1, VCPKMT, VDAC1, VDAC2, VEZT, VIL1, VILL, VIM, VIPAS39, VIPR1, VIRMA, VMAC, VMO1,
VMP1, VNN1, VPREB3, VPS13A, VPS13C, VPS13D, VPS16, VPS26A, VPS26B, VPS26C, VPS29, VPS35, VPS35L, VPS37A, VPS37D, VPS39, VPS41, VPS45, VPS4B, VPS50, VPS51, VPS52, VPS53, VPS54, VPS72,
VPS8, VRK1, VRK2, VRK3, VRTN, VSIG1, VSIG10, VSIG2, VSIR, VSNL1, VTA1, VTCN1, VTI1A, VTI1B, VTN, VWA1, VWA3B, VWA5B1, VWA8, VWF, WAC, WAPL, WAS, WASF1, WASF2,
WASHC2A, WASHC2C, WASHC3, WASHC4, WBP1, WBP11, WBP2NL, WBP4, WDFY3, WDHD1, WDR1, WDR11, WDR13, WDR20, WDR24, WDR26, WDR33, WDR35, WDR37, WDR41, WDR44, WDR45, WDR45B, WDR46, WDR47,
WDR48, WDR59, WDR6, WDR62, WDR7, WDR74, WDR75, WDR77, WDR81, WDR83OS, WDR90, WDR93, WDSUB1, WEE1, WEE2, WFDC1, WFDC11, WHAMM, WHRN, WIPF1, WIPF2, WIPI1, WIPI2, WNK1, WNK3,
WNT1, WNT10A, WNT2, WNT3A, WNT4, WNT7A, WNT7B, WRAP53, WRNIP1, WSB1, WSCD2, WT1, WWC1, WWC3, WWOX, WWP1, WWP2, WWTR1, XAB2, XAF1, XBP1, XDH, XIRP1, XIRP2, XK,
XKR3, XKR9, XPC, XPNPEP1, XPNPEP3, XPO1, XPO5, XPO6, XPO7, XPR1, XRCC1, XRCC2, XRCC4, XRCC5, XRCC6, XRN1, XRN2, XRRA1, XYLB, XYLT2, YAE1, YAP1, YARS1, YBX1, YEATS2,
YIF1B, YIPF1, YIPF5, YJU2, YKT6, YLPM1, YOD1, YPEL1, YPEL3, YRDC, YTHDC1, YTHDF1, YTHDF2, YTHDF3, YWHAB, YWHAE, YWHAG, YWHAH, YWHAQ, YWHAZ, YY1, YY1AP1, ZACN, ZAN, ZBBX,
ZBED1, ZBED2, ZBED8L, ZBTB1, ZBTB10, ZBTB14, ZBTB17, ZBTB2, ZBTB20, ZBTB21, ZBTB26, ZBTB3, ZBTB32, ZBTB33, ZBTB35, ZBTB37, ZBTB39, ZBTB44, ZBTB45, ZBTB46, ZBTB47, ZBTB48, ZBTB49, ZBTB5, ZBTB6,
ZBTB7A, ZBTB7B, ZBTB8A, ZBTB8B, ZC2HC1C, ZC3H11A, ZC3H13, ZC3H14, ZC3H15, ZC3H18, ZC3H4, ZC3H7A, ZC3H7B, ZC3HAV1, ZC3HAV1L, ZC3HC1, ZC4H2, ZCCHC13, ZCCHC14, ZCCHC17, ZCCHC24, ZCCHC3, ZCCHC4, ZCCHC7, ZCCHC8,
ZCWPW1, ZDHHC1, ZDHHC12, ZDHHC13, ZDHHC16, ZDHHC17, ZDHHC18, ZDHHC19, ZDHHC20, ZDHHC21, ZDHHC23, ZDHHC3, ZDHHC4, ZDHHC5, ZEB2, ZER1, ZFAND2B, ZFAND4, ZFAND6, ZFC3H1, ZFHX3, ZFHX4, ZFP28, ZFP36, ZFP36L1,
ZFP36L2, ZFP41, ZFP42, ZFP62, ZFP69, ZFP90, ZFP91, ZFPM1, ZFPM2, ZFR, ZFX, ZFY, ZFYVE1, ZFYVE16, ZFYVE19, ZFYVE26, ZFYVE27, ZFYVE28, ZFYVE9, ZGLP1, ZGPAT, ZGRF1, ZHX1, ZHX2, ZHX3,
ZIC1, ZIM3, ZKSCAN1, ZKSCAN2, ZKSCAN3, ZKSCAN8, ZMAT2, ZMAT4, ZMAT5, ZMPSTE24, ZMYM2, ZMYM3, ZMYM6, ZMYND10, ZMYND12, ZMYND15, ZMYND19, ZMYND8, ZNF10, ZNF100, ZNF106, ZNF107, ZNF112, ZNF12, ZNF133,
ZNF135, ZNF14, ZNF140, ZNF146, ZNF148, ZNF16, ZNF160, ZNF165, ZNF169, ZNF17, ZNF175, ZNF177, ZNF18, ZNF181, ZNF184, ZNF185, ZNF19, ZNF200, ZNF202, ZNF207, ZNF212, ZNF219, ZNF22, ZNF221, ZNF223,
ZNF225, ZNF227, ZNF233, ZNF235, ZNF24, ZNF25, ZNF251, ZNF254, ZNF257, ZNF266, ZNF267, ZNF275, ZNF280C, ZNF280D, ZNF281, ZNF282, ZNF284, ZNF3, ZNF300, ZNF302, ZNF304, ZNF318, ZNF324B, ZNF326, ZNF329,
ZNF331, ZNF333, ZNF334, ZNF335, ZNF345, ZNF346, ZNF347, ZNF358, ZNF362, ZNF382, ZNF383, ZNF384, ZNF385A, ZNF385B, ZNF394, ZNF395, ZNF398, ZNF407, ZNF414, ZNF415, ZNF417, ZNF419, ZNF420, ZNF431, ZNF433,
ZNF436, ZNF439, ZNF44, ZNF443, ZNF444, ZNF446, ZNF451, ZNF454, ZNF461, ZNF462, ZNF467, ZNF470, ZNF471, ZNF473, ZNF474, ZNF479, ZNF480, ZNF483, ZNF485, ZNF487, ZNF488, ZNF490, ZNF501, ZNF502, ZNF507,
ZNF510, ZNF511, ZNF512, ZNF512B, ZNF513, ZNF514, ZNF518B, ZNF524, ZNF525, ZNF532, ZNF541, ZNF543, ZNF546, ZNF547, ZNF548, ZNF550, ZNF551, ZNF552, ZNF555, ZNF564, ZNF565, ZNF567, ZNF568, ZNF569, ZNF571,
ZNF574, ZNF575, ZNF577, ZNF580, ZNF583, ZNF585B, ZNF586, ZNF589, ZNF592, ZNF595, ZNF596, ZNF598, ZNF599, ZNF606, ZNF607, ZNF608, ZNF609, ZNF610, ZNF611, ZNF615, ZNF618, ZNF619, ZNF620, ZNF621, ZNF623,
ZNF626, ZNF627, ZNF628, ZNF629, ZNF638, ZNF641, ZNF652, ZNF653, ZNF655, ZNF658, ZNF665, ZNF667, ZNF668, ZNF669, ZNF672, ZNF675, ZNF676, ZNF677, ZNF678, ZNF679, ZNF680, ZNF683, ZNF684, ZNF687, ZNF692,
ZNF696, ZNF700, ZNF701, ZNF704, ZNF705A, ZNF705B, ZNF709, ZNF711, ZNF714, ZNF716, ZNF726, ZNF730, ZNF732, ZNF736, ZNF740, ZNF746, ZNF750, ZNF75D, ZNF761, ZNF768, ZNF77, ZNF772, ZNF774, ZNF776, ZNF777,
ZNF782, ZNF785, ZNF787, ZNF8, ZNF800, ZNF814, ZNF816, ZNF823, ZNF827, ZNF829, ZNF830, ZNF831, ZNF839, ZNF84, ZNF841, ZNF843, ZNF844, ZNF846, ZNF875, ZNF879, ZNF92, ZNF93, ZNG1A, ZNG1E, ZNHIT2,
ZNHIT3, ZNHIT6, ZNRD2, ZNRF1, ZNRF2, ZNRF4, ZP2, ZP3, ZP4, ZPBP, ZPBP2, ZPLD1, ZPR1, ZRANB1, ZRANB2, ZRANB3, ZSCAN2, ZSCAN21, ZSCAN29, ZSCAN30, ZSCAN32, ZSCAN5A, ZSWIM2, ZSWIM3, ZSWIM8,
ZWILCH, ZXDC, ZYX, ZZEF1

Set: ENDOCRINE GLAND
